Gene group: ESCRT-0
Species: Homo sapiens
Database: HGNC gene groups
Identifier: HGNC group 1115
Parent terms: subgroup of ESCRT complexes

Members (3):
- HGS (hepatocyte growth factor-regulated tyrosine kinase substrate)
- STAM (signal transducing adaptor molecule)
- STAM2 (signal transducing adaptor molecule 2)
